Organism: Homo sapiens
Source: Enrichr library UK Biobank GWAS v1
Set type: genes mapped to variants associated with a trait
Resource: https://www.ukbiobank.ac.uk/tag/gwas/

Genes (37):
ARPC1A BLTP1 CD247 CDH2 D2HGDH EMSY ERBB3 EYA2 GAGE1 GATA3 HLA-DMB HLA-DRA HLA-G ID2 IKZF3 IL18R1 IL33 IL33R IL7R IQGAP1 LEMD2 MECOM MEGF10 MICA MSX1
MYO5B NSMCE2 RFTN2 RORA SLC25A46 SMARCE1 TLR1 TMEM232 TSBP1 UTRN WDR36 ZBTB12

Gene set: Self-reported hayfever/allergic rhinitis 20002 1387
